viral infectious disease
Homo sapiens, DISEASES (Jensen lab), knowledge channel; confidence from 1 to 5

A disease by infectious agent that results in infection, has material basis in Viruses.

Identifier: DOID:934
Synonyms: Viral Disease; viral diseases; Viral Infection; viral infections; Viral Infectious Diseases; Virus Disease
Parent terms: is a disease by infectious agent
Child terms with annotated genes: DNA Virus Infections (8); RNA Virus Infections (2); Central Nervous System Viral Diseases (2); Slow Virus Diseases (2); Tumor Virus Infections (1); Arbovirus Infections (2)

Genes annotated directly: confidence 5, MedlinePlus (7):
- IL10 (interleukin 10)
- HLA-B (major histocompatibility complex, class I, B)
- POLR3A (RNA polymerase III subunit A)
- HLA-A (major histocompatibility complex, class I, A)
- STAT3 (signal transducer and activator of transcription 3)
- STAT1 (signal transducer and activator of transcription 1)
- POLR3C (RNA polymerase III subunit C)

Further genes annotated to more specific terms (5):
HLA-DRB1 MAGT1 TLR1 TREM2 TYROBP
